# ZNF154 (zinc finger protein 154)

Organism: Homo sapiens
Source: ChEA3 tissue library, heart
Content: genes co-expressed with the factor in samples of this tissue

Co-expressed genes (300):
SUZ12P1, ZNF518A, LRRC37BP1, POLR1HASP, NBPF1, PRR4, ZNF718, KIF27, NFATC3, SLC71A3P, HLA-L, PARGP1, SNX18P3, IFT38, CCDC148, CASP8AP2, RP11-345P4.6, ZKSCAN7, SHISAL2A, CLUHP3, GTF2IP7, SUGT1, BRI3BP, KCNJ13, UBE2Q2P2,
BMS1P2, JRK, ZNF550, RP1-274L7.4, CCDC200, PARG, DCP1A, BMS1P17, VDAC1P8, TPTE2P2, IQANK1, CC2D2B, RP11-646I6.3, EIF4ENIF1, RP11-815J4.6, RP1-283E3.4, AC002429.5, TAC4, BMS1P4, HMGN2P46, INSL6, DET1, TAOK1, USP3, SDHAP1,
ZNF19, AC006116.20, RP11-507M3.1, ZNF337, DGCR5, SMIM8, NKAPP1, DISC1, BMS1P1, ALG10, MRPS31P5, LASP1NB, FAM135B, PGCKA1, SLC35F4, CSNK1G1, HAPSTR1, SYT16, ZFAT, IQCH, ZNF512, BPHL, SPECC1L-ADORA2A, ST7, PDPK2P,
AC156455.2, SLC24A4, PRIM2, FXYD2, SCIMP, RCL1, AC092835.2, SCN1A, RP11-177B4.1, SLITRK5, UHRF2P1, FAM186A, KLRA1P, ATP6AP1L, CSPG4P11, ZC3H10, LRRC74BNL, RP11-308D16.2, AC007040.11, RP11-252A24.2, PDPR, DNAAF4, RBBP4P1, CFAP44, STRIP1,
RP11-1277A3.2, BAGE2, TCTN2, CREB1, CERS6, SENP8, C1QTNF3-AMACR, SUGT1P3, UBE2Q2P1, RP11-18B3.2, CTD-2116N17.1, MRPS31P4, TRAF3IP3, TPTE2P6, RCAN3, RP11-497H16.7, RP11-295P9.13, GHRL, WDR89, FER1L5, RP11-834C11.7, RHEX, TIRAP, GNRHR, NBPF12,
NUDT3, SCAMP1, ALG1L2, ATP6V0D2, HSD3BP5, YTHDF3, ARHGEF38, RSU1P3, GUSBP2, TAS2R12P, PTPRVP, GUCY2C, PDXDC2P, CIBAR1, ZC3H12B, AF011889.5, GFOD3P, ANKRD20A5P, UGT2A3, AMZ1, KIF28P, RPL23AP32, CCDC150P1, CATSPERB, RAB40A,
ATP13A4, MBL1P, GTF2IP12, KRT18P60, RP11-1280N14.3, LINC00680, SPDYE5, RP5-867C24.1, ANOS2P, SMG1P6, CDH9, SPINK7, TRIM17, RP11-795F19.5, BMS1P7, Z97634.3, UGT2B7, AGAP4, RP13-33H18.1, XX-CR54.1, ZNF322, SLC30A5, PDXDC1, UBXN8, IFT70B,
ACMSD, BCORP1, AC009120.3, CSPG4P10, CDR1, RP11-206L10.8, ACKR5, SAXO2, RP11-551L14.8, ROCK1, SRARP, UGT2B15, DYNAP, LINC00674, HSD17B2, KRTAP5-11, OR2C3, BPIFB1, FAM153B, RPL23AP18, CEP164P1, ZPR1P1, CYP4A11, ADAM20, PRSS51,
AC025335.1, RP11-330M2.4, VPS11, GLUD1P3, ULK4P3, ENPP7P4, ANKRD18DP, RPL23AP53, ADAM20P1, PDPK1, HSD17B13, PKD2L2, RP11-553K23.2, RP11-848P1.9, NYAP2, MTERF1, CTD-2666L21.1, SMURF2P1, MKRN3, CFAP47, TEX21P, STPG4, RP11-27I1.4, LRRC8B, TLCD4-RWDD3,
ZNRF2P2, SEPTIN14P19, OR7E126P, CCDC180, RP11-848G14.2, RPL23AP34, TPH1, PA2G4P4, RP11-303G3.6, RPSAP41, FUT4, RP11-495P10.10, FAM231D, RP11-466F5.6, UBE2L2, RP11-353N4.5, AC093642.5, RP11-504P24.3, NLRP11, PGBD4P3, TAT, AC004381.8, HSD3B1, EFCAB3, ANKRD20A3P,
AP000304.12, GPR79P, PAX9, RP11-123K3.4, RP11-885B4.2, CA5B, FAM91A1, OR2A1, KIZ, CDC14A, GLUD1P2, ZNF839P1, ZNF883, PLGLB2, AC007283.4, RP5-1173I20.1, SPINK13, RBBP4P2, RAB28P5, BMS1, ENPP7P1, FLVCR2, RSU1P2, RPL23AP64, ATP2C2,
RP11-403I13.4, DPYS, C4BPA, AC016582.2, CYP4F11, RP11-141C7.2, GANC, AQP2, SRP54-AS1, OBI1, ULK4P1, ATP13A5, RP11-382B18.5, ERLEC1P1, GOLGA8M, ZNF267, ZNF137P, OR2A9P, GS1-114I9.3, PKD1L3, FABP7, ACTG1P10, MEI4, OR52H2P, RP11-50E11.2
